Mesoderm cell, Embryonic stem cell
Mus musculus, CellMarker 2.0

Cell Ontology: CL:0000222
Papers: Reconstruction of dynamic regulatory networks reveals signaling-induced topology changes associated with germ layer specification. Stem cell reports 2022 (PMID 35090587)
Tissue: Embryonic stem cell
Condition: normal

Marker genes (1):
- Mesp1 (mesoderm posterior 1): experiment (PMID 35090587)
